# repetitive

Organism: Homo sapiens
Source: Harmonizome dataset GeneRIF Biological Term Annotations
Set type: biological term
Association: gene-biological term associations from literature-supported statements describing functions of genes
Measurement: association by literature curation

Genes (60):
- ABO (ABO, alpha 1-3-N-acetylgalactosaminyltransferase and alpha 1-3-galactosyltransferase)
- ACTA1 (actin alpha 1, skeletal muscle)
- AGO1 (argonaute RISC component 1)
- AGO2 (argonaute RISC catalytic component 2)
- AR (androgen receptor)
- AURKB (aurora kinase B)
- BDNF (brain derived neurotrophic factor)
- CACNA1C (calcium voltage-gated channel subunit alpha1 C)
- CCDC86 (coiled-coil domain containing 86)
- CDKN2A (cyclin dependent kinase inhibitor 2A)
- CLCN1 (chloride voltage-gated channel 1)
- COL2A1 (collagen type II alpha 1 chain)
- COL4A3 (collagen type IV alpha 3 chain)
- DMBT1 (deleted in malignant brain tumors 1)
- DMD (dystrophin)
- DRD3 (dopamine receptor D3)
- DUX4L1 (double homeobox 4 like 1 (pseudogene))
- EGFR (epidermal growth factor receptor)
- EPB41 (erythrocyte membrane protein band 4.1)
- F2RL1 (F2R like trypsin receptor 1)
- F8 (coagulation factor VIII)
- FEN1 (flap structure-specific endonuclease 1)
- FERMT1 (FERM domain containing kindlin 1)
- FN1 (fibronectin 1)
- FSCN2 (fascin actin-bundling protein 2, retinal)
- GTF2I (general transcription factor IIi)
- HBB (hemoglobin subunit beta)
- HTR2A (5-hydroxytryptamine receptor 2A)
- ILRUN (inflammation and lipid regulator with UBA-like and NBR1-like domains)
- ITGB3 (integrin subunit beta 3)
- KCNH2 (potassium voltage-gated channel subfamily H member 2)
- LIG1 (DNA ligase 1)
- LPL (lipoprotein lipase)
- MAPK1 (mitogen-activated protein kinase 1)
- MAPK14 (mitogen-activated protein kinase 14)
- MAPK8 (mitogen-activated protein kinase 8)
- MLH1 (mutL homolog 1)
- MUC1 (mucin 1, cell surface associated)
- MUC5AC (mucin 5AC, oligomeric mucus/gel-forming)
- MUS81 (MUS81 structure-specific endonuclease subunit)
- MYO15A (myosin XVA)
- NEFH (neurofilament heavy chain)
- NOX1 (NADPH oxidase 1)
- PCCA (propionyl-CoA carboxylase subunit alpha)
- POLK (DNA polymerase kappa)
- PTCH1 (patched 1)
- RGS5 (regulator of G protein signaling 5)
- RPGR (retinitis pigmentosa GTPase regulator)
- SAMD4A (sterile alpha motif domain containing 4A)
- SCN1A (sodium voltage-gated channel alpha subunit 1)
- SLC1A1 (solute carrier family 1 member 1)
- SLC6A4 (solute carrier family 6 member 4)
- SMPX (small muscle protein X-linked)
- SNCA (synuclein alpha)
- SUPT5H (SPT5 homolog, DSIF elongation factor subunit)
- TERT (telomerase reverse transcriptase)
- TH (tyrosine hydroxylase)
- TP53 (tumor protein p53)
- TPH2 (tryptophan hydroxylase 2)
- TRPV3 (transient receptor potential cation channel subfamily V member 3)
